PMC3564263-msb201265-s8.xls-Down-regulated genes-Neurotransmitter Secretion
Homo sapiens, Enrichr library Rummagene signatures

Study: PMC3564263
Set type: gene sets mined from supplementary tables of open-access papers
Resource: https://rummagene.com/

Labelled down (33):
ITSN2 CASK VPS33B MRAS CHM STX7 ITSN1 EPS15L1 VTI1B DNAJC21 SCFD1 RABL3 STX8 DNAJC24 VPS45 STXBP2 LLGL1 VPS33A RAB18 RAB12 RAB14 RAB2A GDI2 STX4 RAB8A
MPP1 VAMP3 DOC2A RAB5B RAB5C EHD1 STX3 RAB11B
